NCI-H889
Homo sapiens, Harmonizome dataset Klijn et al., Nat. Biotechnol., 2015 Cell Line Gene Mutation Profiles

Human small cell lung cancer cell line, established from a 69 years old caucasian female, derived from the lymph node, stage E carcinoma. (BRENDA Tissue and Enzyme Source Ontology, BTO_0005667)

Set type: cell line
Association: gene-cell line associations by mutation of gene in cell line
Measurement: single nucleotide polymorphism by microarray

Genes (121):
- POR (cytochrome p450 oxidoreductase)
- GREB1 (growth regulating estrogen receptor binding 1)
- PPP2R3B (protein phosphatase 2 regulatory subunit B''beta)
- SLIT2 (slit guidance ligand 2)
- UNC13B (unc-13 homolog B)
- UIMC1 (ubiquitin interaction motif containing 1)
- FCGBP (Fc gamma binding protein)
- NRIP3 (nuclear receptor interacting protein 3)
- PHF2 (PHD finger protein 2)
- SLC25A13 (solute carrier family 25 member 13)
- CADPS (calcium dependent secretion activator)
- PVRIG (PVR related immunoglobulin domain containing)
- NARF (nuclear prelamin A recognition factor)
- CYP2J2 (cytochrome P450 family 2 subfamily J member 2)
- KLF7 (KLF transcription factor 7)
- CDK5RAP2 (CDK5 regulatory subunit associated protein 2)
- RARS2 (arginyl-tRNA synthetase 2, mitochondrial)
- GUF1 (GTP binding elongation factor GUF1)
- ALDOC (aldolase, fructose-bisphosphate C)
- TSPYL5 (TSPY like 5)
- MAPRE2 (microtubule associated protein RP/EB family member 2)
- SEC11C (SEC11 homolog C, signal peptidase complex subunit)
- ZNF589 (zinc finger protein 589)
- IGSF10 (immunoglobulin superfamily member 10)
- DHX57 (DExH-box helicase 57)
- SLC1A5 (solute carrier family 1 member 5)
- CELSR3 (cadherin EGF LAG seven-pass G-type receptor 3)
- BCL9 (BCL9 transcription coactivator)
- SIN3B (SIN3 transcription regulator family member B)
- C3orf62 (chromosome 3 open reading frame 62)
- NKX3-1 (NK3 homeobox 1)
- CADM2 (cell adhesion molecule 2)
- TMEM185B (transmembrane protein 185B)
- PAXBP1 (PAX3 and PAX7 binding protein 1)
- SHC4 (SHC adaptor protein 4)
- SETX (senataxin)
- PTPRJ (protein tyrosine phosphatase receptor type J)
- SLC35E2B (solute carrier family 35 member E2B)
- PABIR1 (PP2A Aalpha (PPP2R1A) and B55A (PPP2R2A) interacting phosphatase regulator 1)
- FBXO7 (F-box protein 7)
- FBXL12 (F-box and leucine rich repeat protein 12)
- P3H3 (prolyl 3-hydroxylase 3)
- KIF1C (kinesin family member 1C)
- ZNF699 (zinc finger protein 699)
- LDLRAD3 (low density lipoprotein receptor class A domain containing 3)
- INHBB (inhibin subunit beta B)
- FANCF (FA complementation group F)
- HSD17B8 (hydroxysteroid 17-beta dehydrogenase 8)
- PRMT9 (protein arginine methyltransferase 9)
- RGL4 (ral guanine nucleotide dissociation stimulator like 4)
- WRAP73 (WD repeat containing, antisense to TP73)
- ZNF292 (zinc finger protein 292)
- OSBP (oxysterol binding protein)
- SDC1 (syndecan 1)
- ORAI1 (ORAI calcium release-activated calcium modulator 1)
- PATJ (PATJ crumbs cell polarity complex component)
- RIC1 (RIC1 partner of RAB6A GEF complex)
- FRA10AC1 (FRA10A associated CGG repeat 1)
- TP53 (tumor protein p53)
- CTNNA2 (catenin alpha 2)
- AHNAK (AHNAK nucleoprotein)
- EPN1 (epsin 1)
- PFKFB3 (6-phosphofructo-2-kinase/fructose-2,6-biphosphatase 3)
- RPAP1 (RNA polymerase II associated protein 1)
- ZNF74 (zinc finger protein 74)
- EP400 (E1A binding protein p400)
- PAGE2 (PAGE family member 2)
- LAMC2 (laminin subunit gamma 2)
- IMPA1 (inositol monophosphatase 1)
- NSMAF (neutral sphingomyelinase activation associated factor)
- INCENP (inner centromere protein)
- NCALD (neurocalcin delta)
- DIPK2A (divergent protein kinase domain 2A)
- ESRP1 (epithelial splicing regulatory protein 1)
- PES1 (pescadillo ribosomal biogenesis factor 1)
- ZNF689 (zinc finger protein 689)
- TNFRSF1A (TNF receptor superfamily member 1A)
- LARP6 (La ribonucleoprotein 6, translational regulator)
- CYLD (CYLD lysine 63 deubiquitinase)
- WARS1 (tryptophanyl-tRNA synthetase 1)
- OBSCN (obscurin, cytoskeletal calmodulin and titin-interacting RhoGEF)
- HIBCH (3-hydroxyisobutyryl-CoA hydrolase)
- CRISPLD1 (cysteine rich secretory protein LCCL domain containing 1)
- GCC2 (GRIP and coiled-coil domain containing 2)
- SLC25A40 (solute carrier family 25 member 40)
- CCNP (cyclin P)
- DNAAF3 (dynein axonemal assembly factor 3)
- NRXN1 (neurexin 1)
- IPO11 (importin 11)
- PCNX2 (pecanex 2)
- SFI1 (SFI1 centrin binding protein)
- SIK3 (SIK family kinase 3)
- PHOSPHO2-KLHL23 (PHOSPHO2-KLHL23 readthrough)
- TOX (thymocyte selection associated high mobility group box)
- NSUN6 (NOP2/Sun RNA methyltransferase 6)
- ZBTB21 (zinc finger and BTB domain containing 21)
- DHX38 (DEAH-box helicase 38)
- KIF26A (kinesin family member 26A)
- IRF2BPL (interferon regulatory factor 2 binding protein like)
- FOXA3 (forkhead box A3)
- LMTK1 (lemur tail kinase 1)
- MBD2 (methyl-CpG binding domain protein 2)
- SCAPER (S-phase cyclin A associated protein in the ER)
- ZNF521 (zinc finger protein 521)
- ZNF211 (zinc finger protein 211)
- MIDN (midnolin)
- TOP3A (DNA topoisomerase III alpha)
- ZNF717 (zinc finger protein 717)
- CSMD1 (CUB and Sushi multiple domains 1)
- IRGQ (immunity related GTPase Q)
- ENOSF1 (enolase superfamily member 1)
- HSPA1L (heat shock protein family A (Hsp70) member 1 like)
- PRR15L (proline rich 15 like)
- RBCK1 (RANBP2-type and C3HC4-type zinc finger containing 1)
- MFN2 (mitofusin 2)
- TECPR1 (tectonin beta-propeller repeat containing 1)
- S100A10 (S100 calcium binding protein A10)
- PTDSS2 (phosphatidylserine synthase 2)
- SPATA17 (spermatogenesis associated 17)
- KLHL23 (kelch like family member 23)
- SPATA13 (spermatogenesis associated 13)
